# GO0071223 cellular response to lipoteichoic acid

Organism: Mus musculus
Source: miEAA, miRWalk GO mature

microRNAs (4):
- mmu-let-7e
- mmu-miR-124-3p
- mmu-let-7e-5p
- mmu-miR-425-5p
